Type II interferon signaling (IFNG)
Mus musculus, miEAA, miRPathDB WikiPathways mature

microRNAs (7):
- mmu-miR-125a-5p
- mmu-miR-146a-5p
- mmu-miR-155-3p
- mmu-miR-1897-3p
- mmu-miR-193a-3p
- mmu-miR-23a-3p
- mmu-miR-5128
